Organism: Homo sapiens
Source: TransmiR v3, ChIP-seq

Level 1: binding at a predicted promoter (33):
- hsa-mir-670
- hsa-mir-1247
- hsa-mir-3155a
- hsa-mir-26a-2
- hsa-mir-4530
- hsa-mir-12136
- hsa-mir-1244-2
- hsa-mir-555
- hsa-mir-5088
- hsa-mir-9898
- hsa-mir-5693
- hsa-mir-5188
- hsa-mir-219a-1
- hsa-mir-4793
- hsa-mir-4754
- hsa-mir-3198-2
- hsa-mir-9903
- hsa-mir-5087
- hsa-mir-10394
- hsa-mir-4522
- hsa-mir-4667
- hsa-mir-3190
- hsa-mir-9-1
- hsa-mir-197
- hsa-mir-1271
- hsa-mir-3143
- hsa-mir-129-2
- hsa-mir-1233-2
- hsa-mir-3188
- hsa-mir-10393
- hsa-mir-6077
- hsa-mir-10392
- hsa-mir-5787

Level 2: binding at a promoter supported by high-throughput data (63):
- hsa-let-7f-2
- hsa-mir-1244-1
- hsa-mir-1248
- hsa-mir-1292
- hsa-mir-1304
- hsa-mir-1539
- hsa-mir-191
- hsa-mir-2116
- hsa-mir-218-1
- hsa-mir-3064
- hsa-mir-3138
- hsa-mir-3153
- hsa-mir-3189
- hsa-mir-3193
- hsa-mir-320a
- hsa-mir-324
- hsa-mir-3614
- hsa-mir-3615
- hsa-mir-3652
- hsa-mir-3680-1
- hsa-mir-3680-2
- hsa-mir-3912
- hsa-mir-3917
- hsa-mir-425
- hsa-mir-4308
- hsa-mir-4449
- hsa-mir-4459
- hsa-mir-4485
- hsa-mir-4512
- hsa-mir-4639
- hsa-mir-4651
- hsa-mir-4666a
- hsa-mir-4745
- hsa-mir-4751
- hsa-mir-4775
- hsa-mir-5047
- hsa-mir-554
- hsa-mir-5695
- hsa-mir-581
- hsa-mir-616
- hsa-mir-6165
- hsa-mir-636
- hsa-mir-637
- hsa-mir-6514
- hsa-mir-6515
- hsa-mir-6732
- hsa-mir-6762
- hsa-mir-6768
- hsa-mir-6775
- hsa-mir-6779
- hsa-mir-6787
- hsa-mir-6797
- hsa-mir-6805
- hsa-mir-6807
- hsa-mir-6835
- hsa-mir-6843
- hsa-mir-6848
- hsa-mir-6850
- hsa-mir-6851
- hsa-mir-7111
- hsa-mir-7705
- hsa-mir-937
- hsa-mir-98

Transcription factor: JAZF1 (JAZF zinc finger 1)
